# PMC5442857-12014 2017 9155 MOESM3 ESM.xlsx-down-fiftieth-Unnamed 10

Organism: Homo sapiens
Source: Enrichr library Rummagene signatures
Set type: gene sets mined from supplementary tables of open-access papers
Resource: https://rummagene.com/

Labelled down (46):
- TGDS (TDP-glucose 4,6-dehydratase)
- SLC2A14 (solute carrier family 2 member 14)
- ALG8 (ALG8 alpha-1,3-glucosyltransferase)
- GNPNAT1 (glucosamine-phosphate N-acetyltransferase 1)
- B3GALNT2 (beta-1,3-N-acetylgalactosaminyltransferase 2)
- ALG13 (ALG13 UDP-N-acetylglucosaminyltransferase subunit)
- SMN1 (survival of motor neuron 1, telomeric)
- PIGL (phosphatidylinositol glycan anchor biosynthesis class L)
- GLT8D2 (glycosyltransferase 8 domain containing 2)
- PIGC (phosphatidylinositol glycan anchor biosynthesis class C)
- SLC2A3 (solute carrier family 2 member 3)
- FUT1 (fucosyltransferase 1 (H blood group))
- ALG11 (ALG11 alpha-1,2-mannosyltransferase)
- MRC2 (mannose receptor C-type 2)
- LGALSL (galectin like)
- AGA (aspartylglucosaminidase)
- UAP1L1 (UDP-N-acetylglucosamine pyrophosphorylase 1 like 1)
- ALG9 (ALG9 alpha-1,2-mannosyltransferase)
- SPOCK2 (SPARC (osteonectin), cwcv and kazal like domains proteoglycan 2)
- MAN1C1 (mannosidase alpha class 1C member 1)
- OSGEP (O-sialoglycoprotein endopeptidase)
- EXT1 (exostosin glycosyltransferase 1)
- HAPLN3 (hyaluronan and proteoglycan link protein 3)
- UGGT2 (UDP-glucose glycoprotein glucosyltransferase 2)
- IDNK (IDNK gluconokinase)
- GMEB1 (glucocorticoid modulatory element binding protein 1)
- MANBAL (mannosidase beta like)
- HSPA5 (heat shock protein family A (Hsp70) member 5)
- MAN1B1 (mannosidase alpha class 1B member 1)
- GNE (glucosamine (UDP-N-acetyl)-2-epimerase/N-acetylmannosamine kinase)
- GNPDA1 (glucosamine-6-phosphate deaminase 1)
- ST6GALNAC6 (ST6 N-acetylgalactosaminide alpha-2,6-sialyltransferase 6)
- LYSMD1 (LysM domain containing 1)
- LGALS3 (galectin 3)
- SMN2 (survival of motor neuron 2, centromeric)
- POMK (protein O-mannose kinase)
- CHST7 (carbohydrate sulfotransferase 7)
- MAN2C1 (mannosidase alpha class 2C member 1)
- C1GALT1 (core 1 synthase, glycoprotein-N-acetylgalactosamine 3-beta-galactosyltransferase 1)
- HAPLN2 (hyaluronan and proteoglycan link protein 2)
- MGAT3 (beta-1,4-mannosyl-glycoprotein 4-beta-N-acetylglucosaminyltransferase)
- LARGE2 (LARGE xylosyl- and glucuronyltransferase 2)
- PIGS (phosphatidylinositol glycan anchor biosynthesis class S)
- PIGB (phosphatidylinositol glycan anchor biosynthesis class B)
- GANAB (glucosidase II alpha subunit)
- MDGA2 (MAM domain containing glycosylphosphatidylinositol anchor 2)

Study: PMC5442857
